MCM core complex
Schizosaccharomyces pombe, Gene Ontology annotations

A protein complex that contains Mcm4, Mcm6, and Mcm7 proteins, and possesses DNA helicase activity. In the heterohexameric MCM complex, the Mcm4/6/7 proteins form a stable core, and Mcm2, Mcm3, and Mcm5 are more peripherally associated.

Identifier: GO:0097373
Synonyms: MCM4/6/7 complex
Parent terms: is a protein-containing complex
Aspect: cellular component
Evidence codes: IDA direct assay; IEA electronic annotation

Genes annotated directly (3):
- mcm6 (MCM DNA helicase complex subunit Mcm6): part of, IDA PMID:10770926; IDA PMID:11136247; IDA PMID:23444842; IDA PMID:9658174; 1 more
- mcm7 (DNA replication licensing factor Mcm7): part of, IDA PMID:10770926; IDA PMID:11136247; IDA PMID:23444842; IEA
- mcm4 (MCM DNA helicase complex subunit Mcm4): part of, IDA PMID:10770926; IDA PMID:11136247; IDA PMID:23444842; IDA PMID:9658174; 1 more
